# brahma complex

Organism: Mus musculus
Source: Gene Ontology annotations
Aspect: cellular component
Evidence codes: IBA biological aspect of ancestor; IEA electronic annotation; NAS non-traceable author statement

A SWI/SNF-type complex that contains 8 to 14 proteins, including both conserved (core) and nonconserved components; contains the ATPase product of the Drosophila brm (brahma) or mammalian SMARCA2/BAF190B/BRM gene, or an ortholog thereof.

Genes annotated directly (15):
- Actb (actin, beta): part of, NAS PMID:8804307
- Actl6a (actin-like 6A): part of, NAS PMID:8804307
- Actl6b (actin-like 6B): part of, NAS PMID:8804307
- Arid1a (AT-rich interaction domain 1A): part of, NAS PMID:8804307; IEA
- Arid1b (AT-rich interaction domain 1B): part of, IEA
- Arid2 (AT-rich interaction domain 2): part of, IBA
- Dpf3 (double PHD fingers 3): part of, NAS PMID:8804307
- Smarca2 (SWI/SNF related BAF chromatin remodeling complex subunit ATPase 2): part of, NAS PMID:8804307
- Smarcb1 (SWI/SNF related BAF chromatin remodeling complex subunit B1): part of, NAS PMID:8804307; IBA
- Smarcc1 (SWI/SNF related BAF chromatin remodeling complex subunit C1): part of, NAS PMID:8804307
- Smarcc2 (SWI/SNF related BAF chromatin remodeling complex subunit C2): part of, NAS PMID:8804307
- Smarcd1 (SWI/SNF related BAF chromatin remodeling complex subunit D1): part of, NAS PMID:8804307
- Smarcd2 (SWI/SNF related BAF chromatin remodeling complex subunit D2): part of, NAS PMID:8804307
- Smarcd3 (SWI/SNF related BAF chromatin remodeling complex subunit D3): part of, NAS PMID:8804307
- Smarce1 (SWI/SNF related BAF chromatin remodeling complex subunit E1): part of, NAS PMID:8804307

Identifier: GO:0035060
Synonyms: BRM complex
Parent terms: is a SWI/SNF superfamily-type complex
